# SNARE complex disassembly

Organism: Caenorhabditis elegans
Source: Gene Ontology annotations
Aspect: biological process
Evidence codes: IBA biological aspect of ancestor; IEA electronic annotation

The disaggregation of the SNARE protein complex into its constituent components. The SNARE complex is a protein complex involved in membrane fusion; a stable ternary complex consisting of a four-helix bundle, usually formed from one R-SNARE and three Q-SNAREs with an ionic layer sandwiched between hydrophobic layers.

Genes annotated directly (2):
- nsf-1 (Vesicle-fusing ATPase): involved in, IEA
- snap-1 (Alpha-soluble NSF attachment protein;C2H2-type domain-containing protein): involved in, IBA

Identifier: GO:0035494
Parent terms: is a protein-containing complex disassembly; part of vesicle-mediated transport
